Organism: Homo sapiens
Source: miEAA, miRTarBase mature

microRNAs (11):
hsa-miR-1234-3p, hsa-miR-6719-3p, hsa-miR-6777-3p, hsa-miR-3660, hsa-miR-301b-5p, hsa-miR-301a-5p, hsa-miR-4526, hsa-miR-22-3p, hsa-miR-7107-5p, hsa-miR-6730-3p, hsa-miR-4714-5p

microRNA set: C1orf87
